Organism: Homo sapiens
Source: Harmonizome dataset GWASdb SNP-Phenotype Associations
Set type: phenotype
Association: gene-phenotype associations by manual GWAS curation
Measurement: genetic association by data aggregation from genome-wide association and other genetic association studies

Genes (530):
CDKN2B-AS1, TRIM65, CNNM2, CNTNAP2, ZFHX3, ALDH2, CP, HDAC9, TRIM47, TNR, CARMIL1, CDKAL1, CDH13, PTPRD, BCAN, PTGDR, DLG2, STARD13, CNTN4, ARNT2, ASIC2, WBP2, EDNRA, RNF213, BCAT1,
BOLL, ABLIM1, KCNK17, SPTB, KCNIP4, ADGRB3, CNTN5, FMNL2, ZNF618, MACROD2, TGFBR2, ARL6IP6, ARHGEF10, PAPPA2, SLC5A4, PHF20L1, PRKCH, SPSB4, PDCD11, ABHD2, IMPA2, UBE2Z, FLVCR1, TG, NUDT14,
NAA40, EEF1DP3, CFAP263, CIMAP2, PREX1, GPC6, VPS37A, A2ML1, PDGFRL, ATP8B1, LRCH1, RBMS3, FBF1, CELA2A, CNTNAP5, ADAMTS12, BET1L, MEF2C, TRAPPC11, AFG2A, RYR2, GALNT18, SLC9A9, KCNMA1, MRPL38,
MINDY4, ESRRG, ZNF532, NCAM1, TMEM181, NT5C2, TMPRSS15, GPATCH2L, SH3TC2, PMF1, UNC13D, COL8A1, HCN4, TLE1, SYNE1, DOCK4, DSCAML1, UGGT2, TMEFF2, RAC2, COL25A1, DPP10, C8orf34, PTPRT, ADCY8,
STXBP6, FNDC3B, LUZP2, TMEM71, ADAMTS2, EXOC4, UMODL1, CCDC3, SLC18A1, PPARGC1B, PRMT8, MTHFD1, TPTE2P1, ADAM17, PUM3, ZNF366, SGK1, SLC5A9, HEATR5B, BTLA, NIN, ANO3, LINC00474, CHRM2, RHBG,
ACOX1, ZNF534, NLRP9, BCAS3, RGS13, CREB3L2, AGMO, PICALM, AKT3, ANO10, AMZ2P1, CALHM1, SHB, ESR2, PLPP4, PRDM16, TRPM1, PPT2, DGCR2, GALNT14, PZP, MCC, PHACTR1, HHAT, NWD1,
DRC8, ANO6, ELK3, FAM120A2P, PPP1R36, GAD2, OTOG, CHL1, VAMP3, SETBP1, LEPROTL1, FOXP2, GLIS1, BCL2L2, XPNPEP1, CSMD3, CALM1, ZNF804B, UBA2, SULF1, ADCY2, RBM20, PITRM1, PIKFYVE, PCNX2,
CSMD1, MAP4K3, CTDSPL, IGSF21, DACT3, APLNR, LOC285692, KIRREL3, ACAN, TGFA, DHX57, SAMD12, GRID1, ARHGAP44, MAP3K1, GEMIN6, HEPACAM2, NAV2, SEMA5A, ZNF555, CARINH, NKAIN3, APBB2, CACNA1E, ARHGEF11,
SLC25A44, GNG12, HMGA2, UBA6, CAMTA1, TBC1D8, IGSF5, HS2ST1, GRM7, EGLN3, ICA1L, GNA13, LOC399715, ST6GALNAC3, STK32B, TTC1, SEMA6B, KCNK2, NCOA2, IRF8, THRB, GMDS, TMEM165, MELTF, PPM1H,
CALCRL, MAGI1, PIGR, CEP164, CD38, MBL2, FHOD3, PRR5L, SOX5, CHSY3, PTPRZ1, MSH2, TGM6, DTNBP1, FAM241B, ROBO1, PLA2G4C, PCGF6, NGEF, ST6GAL2, PKNOX1, VPS50, SLC25A37, ARSJ, MYO6,
GYS2, PRKAB1, JAKMIP2, HUNK, SEMA3D, AGBL1, COLGALT2, SH3PXD2A, TBC1D20, LARGE1, LRRTM4, SRSF7, CARF, ERI3, SPEG, CASC15, CETP, KRT82, ARHGAP6, AK9, LY6E, DRD2, EFEMP1, ARHGAP24, GALM,
TYW1B, ABCA9, WASF3, RHBDD1, BFSP1, CELSR1, NUDCD1, MYO16, SNRPN, FGF17, CD44, PLXNA2, PSD3, RNF144A, OR6X1, TRIM8, NLRP1, EHF, LOC645949, BRINP3, OSBPL8, HDC, SUPT3H, GOLM2, NOL4,
COBLL1, NSMCE2, PLA2R1, SCG2, TMEM87A, ZNF23, STARD9, IL17RB, ATXN1, NRG1, ADSS2, KRT83, CHORDC1, GCLC, TRPC4, CDAN1, PIGL, SLIT2, DAAM1, NOC3L, SLCO3A1, PIP4K2A, PID1, RYR3, ITPR3,
ANG, AGER, JAG2, ITGA6, RRM1, NFIB, PLCE1, PITPNC1, SIM1, GATA2, AK5, PON2, TEAD3, METTL16, DTL, TTLL8, AOPEP, CCDC102A, ADAMTS13, PDGFB, KCNQ3, MINDY2, CNOT12, TMEM105, AKAP5,
BACH2, WDR72, GUCY2D, NAALADL2, INTS7, HPSE2, NTM, SPHKAP, CNNM1, HMCN1, NRG2, PCSK2, EBF1, DCLK1, KRT85, ITPRID1, PAFAH2, KIAA1549, SSBP3, MTHFD1L, TRABD2A, ZBTB1, ATP2A3, GATA6, TBX18,
ITGB6, SPTY2D1, SHF, HLF, PTH2R, NME7, NINJ2, DOCK1, APC, GRM5, NEK6, CERKL, SLC4A4, MBD5, TBC1D1, TSPAN18, PHF21A, HIVEP3, GPR156, PDE4B, LLGL2, ADAMTS17, ACTR1B, RPA1, SEL1L2,
MAP3K20, PALLD, CTTN, KCNB1, NBEA, PDS5A, FRMD4A, PAN3, BLZF1, SRP19, PIEZO1, LHCGR, PHACTR2, NKAIN2, ATP8B4, LPAL2, RIN2, NDUFS7, CMTM8, HS3ST4, SRGAP3, GPSM3, RUNX1, PSMF1, RALYL,
SPAG16, OR52H1, PDZRN4, LRRC4C, CAPN3, TEX101, CACNA2D3, ELOVL7, SLC35D4, GRIA1, ZC2HC1B, MDS2, ADGRL3, SNX10, ANXA13, GNAL, STEAP1B, CRAMP1, ANKRD6, MICAL2, L3MBTL4, PANK3, DCDC2, GALNT12, MED16,
TBC1D16, TAF4, ERN1, SOBP, PRKG1, CADPS2, STX2, CABLES1, PDK1, ADAMTS6, CAMK2G, ATP6V1G1, TAF5L, CA10, HHLA2, TESPA1, KCNH1, GARIN1B, ACAT1, TENM4, SDC2, RNF8, NRXN3, NFIC, NALF1,
RBM47, RAP1GAP2, LHFPL3, TRPM3, CXADR, PLCG2, USP49, ZDHHC13, RBBP5, BMP8A, UBASH3B, EXOSC3, LTBP1, TMEM245, MYO3A, FRMPD1, KCNH5, FMN2, CHN2, SLC12A2, LOC441167, CENPF, ACSL1, KIF26B, ADARB2,
ATP2B2, SNX29, GPC5, TNFAIP1, ADD1, FGD4, FLT4, PAPSS1, NOM1, PLCB1, SGCD, CACNA1C, GLRA1, THSD7B, GRIK4, SMARCA2, VIT, ATP10A, PROX1, BAG3, TEK, AOC3, EPHB1, C4orf51, BIVM,
HERC2P10, CACNB2, LDB2, SLC24A2, DNAH12

Gene list: abnormality of the cerebral vasculature
Link: http://jjwanglab.org/gwasdb/gwasdb2/gwasdb2/go_trait/HP:0100659
